Organism: Homo sapiens
Source: GeneSigDB
Tissue: Leukemia
Study organism: Human
Platform: affy_U133A
Source paper: PMID 16849538, Table1a1

Genes (22):
ADAMTS2, AKR7A2, CEBPA, CHD3, CREBBP, DAP, DDB2, FLT3, GGA2, HOXA9, IRAK1, ITGA7, LGALS3, LMO2, PPARG, PRL, RET, S100A11, SATB1, STAT5A, STAT5B, SURF1

Signature: Leukemia_Camos06_25genes
Table 1a Genes with a significant differential expression
level (overexpressed and underexpressed) in MYST3-
CREBBP samples according to the low-density array
study (T-test)
